Organism: Drosophila melanogaster
Source: FlyEnrichr library GO Biological Process 2018
Set type: genes annotated to a Gene Ontology biological process

Genes (10):
CG10055, Gem2, Gem3, Pbp45, Pbp49, Pbp95, RpL38, Smn, Tango1, Unr

Gene list: cellular macromolecular complex assembly (GO:0034622)
